Hoplocorypha cf. macra RK-2010: curated Gene Ontology annotations
Source: UniProt-GOA
Evidence codes: ISS sequence or structural similarity

extracellular region (cellular component, GO:0005576)
- P86657 (Periviscerokinin-1): located in, ISS
- P86658 (Periviscerokinin-2): located in, ISS
